Transcription factor: Zic5 (zinc finger protein of the cerebellum 5)
Species: Mus musculus
Database: DoRothEA, low-confidence levels D and E
Confidence scale: A (highest, curated) to E (lowest, predicted from motifs or co-expression)

Confidence E, positive mode of regulation (123):
Tex55 Mmd2 Pth Dmrtc2 Actl6b Krtap5-2 Lman1l Spata31d1b Dmrtb1 Bpifa3 Ppp1r17 Svs3b Adgra1 Lhfpl3 Gabra3 Rit2 Spaca1 Syt16 Slc25a31 Grm4 Kcnj4 Serpinb12 Svs3a Garin3 Ctxn3
Spata3 Cpn1 Spmip9 Lhx3 Lrrc10 Uncx Fezf2 Cylc1 Slc32a1 Pdcl2 Dpysl5 Pou3f4 Ca10 Cnpy1 Gad2 Barhl2 Gria2 Gabrg2 Zic1 Il1f9 Krtap4-7 Caln1 Fshb Zic2 Cacng7
Tmco5a Spock3 Htr2c Zic3 Scg3 Sncb Zic4 Unc93a2 Neurod6 Sntg1 Krtap1-5 Ccdc70 Cylc2 Pglyrp3 Spata16 Unc93a Spata31d1d Gng13 Spaca7 Nkx2-2 Synpr Actl9 Slc22a6 Prr35 Gh
Six6 Zpbp2 Plcz1 Sphkap Rpl10l Defb36 Lhx1 Banf2 Spata31d1a Pdha2 4930524B15Rik Garin5b Gabra6 Gfap Phyhipl Ccer1 Htr5a Otos Rgs7 Krtap3-2 Kif2b Myt1 Gabrg1 Vstm2b Spata31d1c
Cimip1 Elavl4 Kcnj9 Dazl Cacng2 Krtap3-3 Cdk5r2 Semg1 Spmap2 Hcn4 Fam25a Pax3 Sppl2c Fabp7 Rbmxl2 Csn3 Neurod1 Olfm3 Otx2 Cetn1 Crh Kcnc1 Tbc1d21
